failure of vascular branching
Mus musculus, Mouse Genome Informatics, Mammalian Phenotype annotations of single-gene genotypes

failure of vasculature to form divisions (offshoots)

Identifier: MP:0000264
Parent terms: is a abnormal vascular branching morphogenesis

Genes whose perturbation gives this phenotype (8):
- Adam10 (a disintegrin and metallopeptidase domain 10): Adam10<tm1Psa>/Adam10<tm1Psa> PMID:12354787
- Angpt1 (angiopoietin 1): Angpt1<tm1Sato>/Angpt1<tm1Sato> PMID:8980224; Angpt1<tm2Sato>/Angpt1<tm2Sato> PMID:8980224
- Crebbp (CREB binding protein): Crebbp<Gt(U-San)112Imeg>/Crebbp<Gt(U-San)112Imeg> PMID:10216070
- Ephb4 (Eph receptor B4): Ephb4<tm1And>/Ephb4<tm1And> PMID:10518221
- Itgb8 (integrin beta 8): Itgb8<tm1Lfr>/Itgb8<tm1Lfr> PMID:12050137
- Mapk7 (mitogen-activated protein kinase 7): Mapk7<tm1Kda>/Mapk7<tm1Kda> PMID:12093914; Mapk7<tm1Wnt>/Mapk7<tm1Wnt> PMID:12221099
- Ptprj (protein tyrosine phosphatase receptor type J): Ptprj<tm1Taka>/Ptprj<tm1Taka> PMID:12588999
- Tek (TEK receptor tyrosine kinase): Tek<tm1Ber>/Tek<tm1Ber> PMID:15899871; Tek<tm1Dmt>/Tek<tm1Dmt> PMID:15899871; Tek<tm1Sato>/Tek<tm1Sato> PMID:9683559
